regulation of homologous chromosome segregation
Gallus gallus, Gene Ontology annotations

Any process that modulates the rate, frequency, or extent of homologous chromosome segregation, the cell cycle process in which replicated homologous chromosomes are organized and then physically separated and apportioned to two sets during the first division of the meiotic cell cycle. Each replicated chromosome, composed of two sister chromatids, aligns at the cell equator, paired with its homologous partner; this pairing off, referred to as synapsis, permits genetic recombination. One homolog (both sister chromatids) of each morphologic type goes into each of the resulting chromosome sets.

Identifier: GO:0060629
Parent terms: is a regulation of chromosome segregation; is a regulation of reproductive process
Regulates: regulates homologous chromosome segregation
Aspect: biological process
Evidence codes: IEA electronic annotation

Genes annotated directly (2):
- HORMAD1 (HORMA domain containing 1): involved in, IEA
- C9orf78 (C9orf78 homolog): involved in, IEA
